Organism: Mus musculus
Source: miEAA, miRTarBase mature

microRNAs (6):
mmu-miR-129-1-3p mmu-miR-129-2-3p mmu-miR-1896 mmu-miR-3064-5p mmu-miR-3085-3p mmu-miR-491-5p

microRNA set: Hsbp1l1
